Organism: Homo sapiens
Source: Harmonizome dataset HMDB Metabolites of Enzymes
Set type: metabolite
Association: protein-metabolite associations by manual literature curation
Measurement: association by literature curation

Genes (120):
AKAP13 RAPGEF2 ARHGEF2 PRKD3 PCYT1A RASSF5 RACGAP1 LIPE DGKA DGKD DGKG CDC42BPB PLCD1 PRKCG PRKCI DAGLB RASGRP3 PNPLA3 PNPLA4 KSR2 AGK PLPP1 STAC PNPLA2 DGKZ
PLCH2 UNC13B AWAT2 PNLIPRP3 PLCH1 CIT KSR1 TRPC6 PRKCB PDZD8 CDS1 PLEKHM1P1 BRAF PRKD1 DGAT1 PITPNM1 UNC13C STAC3 PLCB3 CDC42BPG PLCE1 LIPG PLCB2 GMIP PRKCD
VAV1 DGKE PNLIP DEF8 TRPC7 PLCD3 UNC13A ARAF VAV2 PRKCZ PNLIPRP2 PNLIPRP1 PLPP2 DGKI RASGRP2 PLCG2 DGAT2 TRPC3 PRKCQ PLPP3 RASGRP4 MYO9A MOGAT1 CDS2 RASSF1
DGAT2L6 PLCB4 CHN1 DGKK RASGRP1 SNTG1 MYO9B MOGAT2 PLCG1 CDIPT LIPF SGMS2 CEL CHPT1 MOGAT3 PRKD2 VAV3 SGMS1 PLCD4 ROCK2 ARHGAP29 ROCK1 TNS2 DGKB CDC42BPA
AWAT1 PLEKHM1 RAF1 PLCB1 GAL3ST1 DGKH PRKCH ARHGAP45 LPL PRKCE PRKCA STAC2 PGS1 LIPC CHN2 PLEKHM3 ARHGEF28 DAGLA PLCZ1 DGKQ

Gene set: DG(22:2(13Z,16Z)/20:5(5Z,8Z,11Z,14Z,17Z)/0:0)
Link: http://www.hmdb.ca/metabolites/HMDB07665
